Organism: Xenopus tropicalis
Source: Alliance of Genome Resources disease annotations
Evidence codes: IEA electronic annotation

Associated genes (14):
- abcg2 (ATP binding cassette subfamily G member 2 (Junior blood group)): implicated via orthology, IEA based on Abcg2 (Mmu)
- apoe (apolipoprotein E): implicated via orthology, IEA based on APOE (Hsa)
- ins (insulin): marker via orthology, IEA based on INS (Hsa)
- jak2 (Janus kinase 2 (a protein tyrosine kinase)): implicated via orthology, IEA based on Jak2 (Rno)
- LOC100488536 (hepatitis A virus cellular receptor 1 homolog): marker via orthology, IEA based on HAVCR1 (Hsa)
- LOC101732468 (hepatitis A virus cellular receptor 1 homolog): marker via orthology, IEA based on HAVCR1 (Hsa)
- ptgds (prostaglandin D2 synthase): marker via orthology, IEA based on LCN2 (Hsa)
- slc22a2 (solute carrier family 22 (organic cation transporter), member 2): marker via orthology, IEA based on Slc22a2 (Rno)
- stat3 (signal transducer and activator of transcription 3 gene 1): implicated via orthology, IEA based on Stat3 (Rno)
- stat3.2 (signal transducer and activator of transcription 3, gene 2): implicated via orthology, IEA based on Stat3 (Rno)
- timd4 (T cell immunoglobulin and mucin domain containing 4): marker via orthology, IEA based on HAVCR1 (Hsa)
- uox (urate oxidase): implicated via orthology, IEA based on Uox (Mmu), Uox (Rno), Uro (Dme)
- urah (urate (5-hydroxyiso-) hydrolase): implicated via orthology, IEA based on Urah (Mmu)
- xdh (xanthine dehydrogenase): implicated via orthology, IEA based on XDH (Hsa), Xdh (Rno)

Further genes annotated to more specific terms (13):
LOC116407810, LOC116407809, LOC116407812, muc1, hnf1b, LOC116407811, sec61a1, LOC101731793, ren, LOC116407732, hprt1, umod.3, apoa4

Disease: hyperuricemia
An acquired metabolic disease that has material basis in an abnormally high level of uric acid in the blood.
Identifier: DOID:1920
Synonyms: blood urate raized; uricacidemia
Parent terms: is a acquired metabolic disease; is a Pathologic Processes
Child terms with annotated genes: autosomal dominant tubulointerstitial kidney disease (12); HRPT-related hyperuricemia (1)
